CDK2
Homo sapiens, miEAA, NPInter mature

microRNAs (62):
- hsa-miR-103a-2-5p
- hsa-miR-105-3p
- hsa-miR-106b-3p
- hsa-miR-10b-3p
- hsa-miR-1184
- hsa-miR-1206
- hsa-miR-1208
- hsa-miR-1237-3p
- hsa-miR-124-3p
- hsa-miR-1248
- hsa-miR-1261
- hsa-miR-1266-5p
- hsa-miR-133b
- hsa-miR-149-3p
- hsa-miR-154-3p
- hsa-miR-155-3p
- hsa-miR-16-2-3p
- hsa-miR-18a-3p
- hsa-miR-18b-3p
- hsa-miR-193b-3p
- hsa-miR-196a-3p
- hsa-miR-203a-3p
- hsa-miR-205-5p
- hsa-miR-20a-3p
- hsa-miR-219a-2-3p
- hsa-miR-23b-3p
- hsa-miR-3064-3p
- hsa-miR-3065-3p
- hsa-miR-31-5p
- hsa-miR-3119
- hsa-miR-3127-5p
- hsa-miR-3140-3p
- hsa-miR-3154
- hsa-miR-3201
- hsa-miR-339-3p
- hsa-miR-340-3p
- hsa-miR-361-3p
- hsa-miR-362-3p
- hsa-miR-370-3p
- hsa-miR-374b-3p
- hsa-miR-375-3p
- hsa-miR-376a-3p
- hsa-miR-376b-3p
- hsa-miR-376c-3p
- hsa-miR-410-3p
- hsa-miR-4293
- hsa-miR-4301
- hsa-miR-4316
- hsa-miR-4458
- hsa-miR-4500
- hsa-miR-4735-3p
- hsa-miR-490-3p
- hsa-miR-500a-3p
- hsa-miR-500b-5p
- hsa-miR-501-3p
- hsa-miR-544a
- hsa-miR-618
- hsa-miR-649
- hsa-miR-6504-3p
- hsa-miR-7-1-3p
- hsa-miR-7-2-3p
- hsa-miR-921
